# USF2 (upstream transcription factor 2, c-fos interacting) (part 4 of 4)

Organism: Homo sapiens
Source: TFLink, small- and large-scale evidence

Targets, continued:
SLC17A9, SLC18A2, SLC18B1, SLC19A1, SLC19A2, SLC1A2, SLC1A3, SLC1A5, SLC1A7, SLC20A1, SLC20A2, SLC22A1, SLC22A10, SLC22A11, SLC22A15, SLC22A16, SLC22A23, SLC22A24, SLC22A31, SLC22A4, SLC22A5, SLC23A2, SLC23A3, SLC24A1, SLC25A1,
SLC25A10, SLC25A11, SLC25A12, SLC25A13, SLC25A15, SLC25A16, SLC25A17, SLC25A18, SLC25A19, SLC25A20, SLC25A21, SLC25A22, SLC25A23, SLC25A24, SLC25A25, SLC25A26, SLC25A27, SLC25A28, SLC25A29, SLC25A3, SLC25A30, SLC25A31, SLC25A32, SLC25A33, SLC25A34,
SLC25A35, SLC25A36, SLC25A37, SLC25A38, SLC25A39, SLC25A4, SLC25A40, SLC25A42, SLC25A44, SLC25A45, SLC25A46, SLC25A47, SLC25A5, SLC25A51, SLC25A53, SLC25A6, SLC26A1, SLC26A11, SLC26A2, SLC26A6, SLC26A8, SLC27A1, SLC27A2, SLC27A3, SLC27A4,
SLC27A5, SLC29A1, SLC29A2, SLC29A3, SLC2A1, SLC2A10, SLC2A11, SLC2A13, SLC2A2, SLC2A3, SLC2A4, SLC2A4RG, SLC2A5, SLC2A6, SLC2A7, SLC2A8, SLC2A9, SLC30A1, SLC30A3, SLC30A4, SLC30A5, SLC30A6, SLC30A7, SLC30A9, SLC31A1,
SLC31A2, SLC33A1, SLC33A2, SLC34A1, SLC34A3, SLC35A1, SLC35A2, SLC35A3, SLC35A4, SLC35A5, SLC35B1, SLC35B2, SLC35B3, SLC35B4, SLC35C1, SLC35D1, SLC35D3, SLC35D4, SLC35E1, SLC35E2B, SLC35E3, SLC35E4, SLC35F2, SLC35F3, SLC35F5,
SLC35F6, SLC35G1, SLC35G2, SLC35H1, SLC36A1, SLC36A3, SLC36A4, SLC37A1, SLC37A2, SLC37A3, SLC38A1, SLC38A10, SLC38A11, SLC38A12, SLC38A2, SLC38A5, SLC38A6, SLC38A7, SLC38A8, SLC38A9, SLC39A1, SLC39A10, SLC39A11, SLC39A13, SLC39A14,
SLC39A3, SLC39A6, SLC39A7, SLC39A8, SLC39A9, SLC3A2, SLC40A1, SLC41A1, SLC41A2, SLC41A3, SLC43A1, SLC43A2, SLC43A3, SLC44A1, SLC44A3, SLC44A4, SLC45A1, SLC45A2, SLC45A4, SLC46A1, SLC46A3, SLC47A2, SLC48A1, SLC49A3, SLC49A4,
SLC4A1, SLC4A10, SLC4A11, SLC4A1AP, SLC4A2, SLC4A5, SLC4A7, SLC4A8, SLC50A1, SLC51A, SLC51B, SLC52A2, SLC5A11, SLC5A2, SLC5A3, SLC5A5, SLC5A6, SLC60A1, SLC60A2, SLC61A1, SLC66A1, SLC66A1LP, SLC66A2, SLC66A3, SLC67A1,
SLC67A1-AS, SLC67A2, SLC68A1, SLC6A1, SLC6A12, SLC6A15, SLC6A16, SLC6A18, SLC6A19, SLC6A4, SLC6A6, SLC6A8, SLC71A1, SLC71A2, SLC71A3P, SLC75A1, SLC7A1, SLC7A11, SLC7A14, SLC7A2, SLC7A5, SLC7A6, SLC7A6OS, SLC7A7, SLC7A9,
SLC8A2, SLC8A3, SLC8B1, SLC9A1, SLC9A5, SLC9A6, SLC9A7, SLC9A8, SLC9B1, SLC9B2, SLC9D1, SLCO2B1, SLCO3A1, SLCO4A1, SLCO4C1, SLF1, SLF2, SLFN11, SLFN12L, SLFN13, SLFN5, SLFNL1, SLIRP, SLIRP-OT1, SLIT1,
SLIT3, SLK, SLMAP, SLTM, SLU7, SLX4, SLX4IP, SLX9, SMAD1, SMAD2, SMAD3, SMAD4, SMAD5, SMAD6, SMAD7, SMAP1, SMAP2, SMARCA2, SMARCA4, SMARCA5, SMARCAD1, SMARCAL1, SMARCB1, SMARCC1, SMARCC2,
SMARCD1, SMARCD2, SMARCD3, SMARCE1, SMC1A, SMC1B, SMC2, SMC3, SMC4, SMC5, SMC6, SMCHD1, SMCO1, SMCO4, SMCR8, SMDT1, SMG1, SMG5, SMG6, SMG7, SMG8, SMG9, SMIM1, SMIM10, SMIM10L1,
SMIM10L2A, SMIM10L2B, SMIM12, SMIM13, SMIM14, SMIM15, SMIM19, SMIM20, SMIM24, SMIM26, SMIM29, SMIM30, SMIM43, SMIM5, SMIM7, SMIM8, SMKR1, SMNDC1, SMOC1, SMOX, SMPD1, SMPD2, SMPD3, SMPD4, SMPDL3A,
SMPDL3B, SMS, SMTN, SMTNL2, SMU1, SMUG1, SMURF1, SMURF2, SMYD3, SMYD4, SMYD5, SNAI1, SNAI2, SNAI3, SNAP23, SNAP25, SNAP29, SNAP47, SNAP91, SNAPC1, SNAPC2, SNAPC3, SNAPC4, SNAPC5, SNAPIN,
SNCA, SND1, SNED1, SNF8, SNIP1, SNN, SNORC, SNPH, SNRK, SNRNP200, SNRNP25, SNRNP27, SNRNP40, SNRNP48, SNRNP70, SNRPA, SNRPA1, SNRPB, SNRPB2, SNRPC, SNRPD1, SNRPD2, SNRPD3, SNRPE, SNRPF,
SNRPG, SNRPN, SNTA1, SNTB1, SNTB2, SNTN, SNU13, SNUPN, SNURF, SNW1, SNX1, SNX10, SNX11, SNX12, SNX13, SNX14, SNX15, SNX16, SNX17, SNX18, SNX19, SNX2, SNX25, SNX27, SNX29,
SNX3, SNX30, SNX32, SNX33, SNX4, SNX5, SNX6, SNX8, SNX9, SOAT1, SOCS2, SOCS3, SOCS4, SOCS5, SOCS6, SOCS7, SOD1, SOD2, SOHLH1, SOHLH2, SON, SORBS1, SORBS2, SORBS3, SORD,
SORL1, SOS1, SOS2, SOST, SOWAHC, SOWAHD, SOX10, SOX11, SOX12, SOX15, SOX18, SOX2, SOX6, SOX7, SOX8, SP1, SP100, SP110, SP140, SP140L, SP2, SP3, SP4, SP5, SP7,
SPA17, SPAAR, SPACA5, SPACA6, SPACA9, SPAG1, SPAG16, SPAG17, SPAG4, SPAG5, SPAG7, SPAG8, SPAG9, SPARC, SPART, SPAST, SPATA1, SPATA12, SPATA13, SPATA17, SPATA2, SPATA20, SPATA24, SPATA32, SPATA33,
SPATA4, SPATA6, SPATA6L, SPATA7, SPATS2, SPATS2L, SPC24, SPC25, SPCS1, SPCS2, SPCS3, SPDL1, SPDYA, SPDYC, SPECC1, SPECC1L, SPEF2, SPEG, SPEN, SPESP1, SPG11, SPG21, SPG7, SPHK1, SPHK2,
SPI1, SPIB, SPICE1, SPIDR, SPIN1, SPIN2A, SPIN2B, SPIN4, SPINDOC, SPINK2, SPINK9, SPINT2, SPIRE1, SPIRE2, SPMAP2L, SPMIP4, SPMIP6, SPMIP8, SPN, SPNS1, SPNS2, SPNS3, SPOCD1, SPOCK1, SPOCK2,
SPON2, SPOP, SPOPL, SPOUT1, SPPL2A, SPPL2B, SPPL3, SPRED1, SPRED2, SPRED3, SPRING, SPRTN, SPRY1, SPRY2, SPRY3, SPRY4, SPRYD3, SPRYD4, SPRYD7, SPSB1, SPSB2, SPSB3, SPTAN1, SPTB, SPTBN1,
SPTBN4, SPTLC1, SPTLC2, SPTSSA, SPTSSB, SPTY2D1, SPX, SQLE, SQOR, SQSTM1, SRA1, SRBD1, SRC, SRCAP, SRD5A1, SRD5A3, SREBF1, SREBF2, SREK1, SREK1IP1, SRF, SRFBP1, SRGAP1, SRGAP2, SRGAP2C,
SRGAP3, SRI, SRL, SRM, SRP14, SRP19, SRP54, SRP68, SRP72, SRP9, SRPK1, SRPK2, SRPK3, SRPRA, SRPRB, SRR, SRRD, SRRM1, SRRM2, SRRM3, SRRM5, SRRT, SRSF1, SRSF10, SRSF11,
SRSF2, SRSF3, SRSF4, SRSF5, SRSF6, SRSF7, SRSF8, SRSF9, SRXN1, SS18, SS18L1, SS18L2, SSB, SSBP1, SSBP2, SSBP3, SSBP4, SSC5D, SSH1, SSH2, SSH3, SSNA1, SSR1, SSR2, SSR3,
SSR4, SSRP1, SSTR1, SSTR3, SSTR5, SSU72, SSUH2, SSX2IP, ST13, ST18, ST20, ST3GAL1, ST3GAL2, ST3GAL3, ST3GAL4, ST3GAL5, ST3GAL6, ST6GAL1, ST6GALNAC1, ST6GALNAC2, ST6GALNAC3, ST6GALNAC4, ST6GALNAC6, ST7, ST7L,
ST8SIA1, ST8SIA4, ST8SIA6, STAB1, STAG1, STAG2, STAG3, STAM, STAM2, STAMBP, STAMBPL1, STAP2, STAR, STARD10, STARD13, STARD3, STARD3NL, STARD4, STARD5, STARD6, STARD7, STARD9, STAT1, STAT2, STAT3,
STAT5A, STAT5B, STAT6, STAU1, STAU2, STC2, STEAP1, STEAP1B, STEAP3, STEEP1, STIL, STIM1, STIM2, STIMATE, STIMATE-MUSTN1, STING1, STIP1, STK10, STK11, STK11IP, STK16, STK17A, STK17B, STK24, STK25,
STK26, STK3, STK32B, STK32C, STK33, STK35, STK36, STK38, STK38L, STK4, STK40, STKLD1, STMN1, STMN3, STMP1, STN1, STOM, STOML1, STOML2, STON2, STOX2, STPG1, STPG2, STPG4, STRA6,
STRADA, STRADB, STRAP, STRBP, STRIP1, STRIP2, STRN, STRN3, STRN4, STT3A, STT3B, STUB1, STUM, STX10, STX11, STX12, STX16, STX16-NPEPL1, STX17, STX18, STX1A, STX1B, STX2, STX3, STX4,
STX5, STX6, STX8, STXBP1, STXBP2, STXBP3, STXBP4, STXBP5, STXBP5L, STYK1, STYX, STYXL1, SUB1, SUCLA2, SUCLG1, SUCLG2, SUCO, SUDS3, SUFU, SUGCT, SUGP1, SUGP2, SUGT1, SULF2, SULT1A1,
SULT1C2, SULT2A1, SULT2B1, SULT4A1, SULT6B1, SUMF1, SUMF2, SUMO1, SUMO2, SUMO3, SUN1, SUN2, SUOX, SUPT16H, SUPT20H, SUPT3H, SUPT4H1, SUPT5H, SUPT6H, SUPT7L, SUPV3L1, SURF1, SURF2, SURF4, SURF6,
SUSD1, SUSD5, SUSD6, SUV39H1, SUV39H2, SUZ12, SV2A, SV2C, SVBP, SVIL, SVIP, SVOP, SWAP70, SWI5, SWSAP1, SWT1, SYAP1, SYBU, SYCE1, SYCE2, SYCE3, SYCN, SYCP2, SYCP3, SYDE2,
SYF2, SYK, SYMPK, SYN1, SYN2, SYN3, SYNC, SYNCRIP, SYNDIG1L, SYNE1, SYNE2, SYNE4, SYNGAP1, SYNGR1, SYNGR2, SYNGR3, SYNGR4, SYNJ1, SYNJ2, SYNJ2BP, SYNJ2BP-COX16, SYNPO, SYNPO2, SYNRG, SYP,
SYPL1, SYPL2, SYS1, SYS1-DBNDD2, SYT11, SYT12, SYT13, SYT14, SYT17, SYT3, SYT5, SYT6, SYT7, SYTL1, SYTL2, SYTL3, SYTL4, SYVN1, SZRD1, SZT2, TAB1, TAB2, TAB3, TAC1, TACC1,
TACC2, TACC3, TACO1, TACR1, TACR2, TADA1, TADA2B, TADA3, TAF1, TAF10, TAF11, TAF12, TAF13, TAF15, TAF1A, TAF1B, TAF1C, TAF1D, TAF2, TAF3, TAF4, TAF4B, TAF5, TAF5L, TAF6,
TAF6L, TAF8, TAF9, TAF9B, TAFA2, TAFA4, TAFAZZIN, TAGAP, TAGLN, TAGLN2, TAL1, TAL2, TALDO1, TAMALIN, TAMM41, TANC1, TANC2, TANGO2, TANGO6, TANK, TAOK1, TAOK2, TAOK3, TAP1, TAP2,
TAPBP, TAPBPL, TAPT1, TARBP1, TARBP2, TARDBP, TARS1, TARS2, TARS3, TAS1R1, TAS1R3, TAS2R1, TAS2R14, TASOR, TASOR2, TASP1, TATDN1, TATDN2, TATDN3, TAX1BP1, TAX1BP3, TBC1D1, TBC1D10A, TBC1D10B, TBC1D10C,
TBC1D12, TBC1D13, TBC1D14, TBC1D15, TBC1D16, TBC1D17, TBC1D19, TBC1D2, TBC1D20, TBC1D22A, TBC1D22B, TBC1D23, TBC1D24, TBC1D25, TBC1D2B, TBC1D30, TBC1D31, TBC1D32, TBC1D4, TBC1D5, TBC1D7, TBC1D8, TBC1D9, TBC1D9B, TBCA,
TBCB, TBCC, TBCCD1, TBCD, TBCE, TBCEL, TBCK, TBK1, TBKBP1, TBL1X, TBL1XR1, TBL2, TBL3, TBP, TBPL1, TBPL2, TBX10, TBX2, TBX21, TBX3, TBX4, TBX6, TBXAS1, TCAF1, TCAF2C,
TCAIM, TCAP, TCEA1, TCEA2, TCEAL1, TCEAL2, TCEAL3, TCEAL4, TCEAL7, TCEAL8, TCEAL9, TCEANC, TCEANC2, TCERG1, TCERG1L, TCF12, TCF15, TCF19, TCF25, TCF3, TCF4, TCF7, TCF7L2, TCFL5, TCHP,
TCIM, TCIRG1, TCN2, TCOF1, TCP1, TCP11, TCP11L1, TCP11L2, TCTA, TCTN1, TCTN2, TCTN3, TDG, TDH, TDP1, TDP2, TDRD1, TDRD10, TDRD12, TDRD3, TDRD5, TDRD7, TDRD9, TDRKH, TEAD1,
TEAD2, TEAD3, TEAD4, TEC, TECPR1, TECPR2, TECR, TEDC1, TEDC2, TEF, TEFM, TEKT1, TELO2, TEN1, TENM2, TENM3, TENM4, TENT2, TENT4A, TENT4B, TENT5A, TENT5B, TENT5C, TENT5D, TEP1,
TEPSIN, TERF1, TERF2, TERF2IP, TERT, TES, TESC, TESK1, TESK2, TESMIN, TESPA1, TET2, TET3, TEX10, TEX11, TEX12, TEX14, TEX15, TEX19, TEX2, TEX22, TEX261, TEX264, TEX29, TEX30,
TEX38, TEX48, TEX52, TEX54, TEX55, TEX9, TF, TFAM, TFAP2A, TFAP4, TFB1M, TFB2M, TFCP2, TFDP1, TFDP2, TFE3, TFEB, TFF1, TFF2, TFG, TFIP11, TFPI2, TFPT, TFR2, TFRC,
TGDS, TGFB1, TGFB1I1, TGFB2, TGFB3, TGFBI, TGFBR1, TGFBR2, TGFBR3, TGFBRAP1, TGIF1, TGIF2, TGM2, TGM5, TGM7, TGOLN2, TGS1, THADA, THAP1, THAP10, THAP11, THAP12, THAP2, THAP3, THAP4,
THAP5, THAP6, THAP7, THAP8, THAP9, THBS1, THBS2, THBS3, THBS4, THEM4, THEM6, THEMIS2, THNSL1, THOC1, THOC2, THOC3, THOC5, THOC6, THOC7, THOP1, THPO, THRA, THRAP3, THRB, THSD1,
THSD4, THSD7B, THTPA, THUMPD1, THUMPD2, THUMPD3, THYN1, TIA1, TIAL1, TIAM1, TICAM1, TICAM2, TICRR, TIE1, TIGAR, TIGD1, TIGD2, TIGD4, TIGD5, TIGD6, TIGD7, TIGIT, TIMCC, TIMELESS, TIMM10,
TIMM10B, TIMM13, TIMM17A, TIMM17B, TIMM21, TIMM22, TIMM23, TIMM23B, TIMM29, TIMM44, TIMM50, TIMM8A, TIMM8B, TIMM9, TIMMDC1, TIMP1, TIMP2, TINAGL1, TINF2, TIPARP, TIPE1, TIPE2, TIPIN, TIPRL, TJAP1,
TJP1, TJP2, TJP3, TK1, TK2, TKFC, TKT, TLCD1, TLCD2, TLCD3A, TLCD3B, TLCD4, TLCD4-RWDD3, TLCD5, TLDC2, TLE1, TLE2, TLE3, TLE4, TLE5, TLE6, TLK1, TLK2, TLL1, TLL2,
TLN1, TLN2, TLR1, TLR3, TLR4, TLR5, TLX2, TLX3, TM2D1, TM2D2, TM2D3, TM4SF19, TM4SF4, TM4SF5, TM7SF2, TM7SF3, TM9SF1, TM9SF2, TM9SF3, TM9SF4, TMA16, TMA7, TMBIM1, TMBIM4, TMBIM6,
TMC1, TMC4, TMC6, TMC7, TMC8, TMCC1, TMCC2, TMCC3, TMCO1, TMCO4, TMCO6, TMED1, TMED10, TMED2, TMED3, TMED4, TMED5, TMED7, TMED8, TMED9, TMEFF2, TMEM101, TMEM102, TMEM106A, TMEM106B,
TMEM106C, TMEM107, TMEM108, TMEM11, TMEM114, TMEM115, TMEM116, TMEM120A, TMEM120B, TMEM121, TMEM123, TMEM126A, TMEM126B, TMEM127, TMEM128, TMEM129, TMEM130, TMEM131, TMEM131L, TMEM132A, TMEM132B, TMEM132E, TMEM134, TMEM135, TMEM138,
TMEM140, TMEM141, TMEM143, TMEM144, TMEM145, TMEM147, TMEM14A, TMEM14B, TMEM14C, TMEM150A, TMEM150B, TMEM151A, TMEM156, TMEM158, TMEM160, TMEM161A, TMEM161B, TMEM164, TMEM165, TMEM167A, TMEM167B, TMEM168, TMEM169, TMEM17, TMEM170A,
TMEM170B, TMEM171, TMEM175, TMEM179, TMEM179B, TMEM18, TMEM181, TMEM182, TMEM183A, TMEM184A, TMEM184B, TMEM184C, TMEM185B, TMEM186, TMEM187, TMEM192, TMEM198, TMEM200A, TMEM200B, TMEM201, TMEM203, TMEM204, TMEM205, TMEM208, TMEM209,
TMEM214, TMEM216, TMEM217, TMEM218, TMEM219, TMEM222, TMEM223, TMEM229B, TMEM230, TMEM231, TMEM232, TMEM233, TMEM234, TMEM235, TMEM237, TMEM238, TMEM239, TMEM240, TMEM242, TMEM243, TMEM245, TMEM248, TMEM25, TMEM250, TMEM254,
TMEM255B, TMEM256, TMEM256-PLSCR3, TMEM258, TMEM259, TMEM260, TMEM263, TMEM265, TMEM266, TMEM267, TMEM268, TMEM272, TMEM273, TMEM33, TMEM35B, TMEM37, TMEM38A, TMEM38B, TMEM39A, TMEM39B, TMEM41A, TMEM41B, TMEM42, TMEM43, TMEM44,
TMEM45A, TMEM47, TMEM50A, TMEM50B, TMEM51, TMEM52, TMEM52B, TMEM53, TMEM59, TMEM60, TMEM61, TMEM62, TMEM63A, TMEM63B, TMEM64, TMEM65, TMEM67, TMEM68, TMEM69, TMEM70, TMEM71, TMEM72, TMEM79, TMEM80, TMEM82,
TMEM86B, TMEM87A, TMEM87B, TMEM8B, TMEM9, TMEM91, TMEM94, TMEM97, TMEM98, TMEM9B, TMF1, TMIE, TMOD3, TMOD4, TMPO, TMPPE, TMPRSS4, TMSB10, TMSB15A, TMSB15B, TMSB4X, TMT1B, TMTC1, TMTC2, TMTC3,
TMTC4, TMUB1, TMX1, TMX2, TMX4, TNFAIP1, TNFAIP3, TNFAIP8, TNFRSF10A, TNFRSF10B, TNFRSF10C, TNFRSF10D, TNFRSF11A, TNFRSF12A, TNFRSF13B, TNFRSF13C, TNFRSF14, TNFRSF19, TNFRSF1A, TNFRSF21, TNFRSF25, TNFRSF4, TNFRSF6B, TNFRSF8, TNFSF13,
TNFSF13B, TNFSF14, TNFSF4, TNFSF9, TNIK, TNIP1, TNIP2, TNK2, TNKS, TNKS2, TNNC1, TNNI3, TNNI3K, TNNT1, TNNT2, TNNT3, TNPO1, TNPO2, TNPO3, TNRC18, TNRC6A, TNRC6B, TNRC6C, TNS1, TNS2,
TNS3, TNS4, TNXB, TOB1, TOB2, TOE1, TOGARAM1, TOGARAM2, TOLLIP, TOM1, TOM1L1, TOM1L2, TOMM20, TOMM20L, TOMM22, TOMM34, TOMM40, TOMM40L, TOMM5, TOMM6, TOMM7, TOMM70, TONSL, TOP1, TOP1MT,
TOP2A, TOP2B, TOP3A, TOP3B, TOP6BL, TOPBP1, TOR1A, TOR1AIP1, TOR1AIP2, TOR1B, TOR2A, TOR3A, TOR4A, TOX3, TOX4, TP53, TP53BP1, TP53BP2, TP53I11, TP53I3, TP53INP1, TP53INP2, TP53RK, TP73, TPCN1,
TPCN2, TPD52, TPD52L1, TPD52L2, TPGS1, TPGS2, TPH2, TPI1, TPK1, TPM1, TPM2, TPM3, TPM4, TPMT, TPP1, TPP2, TPPP, TPPP3, TPR, TPRA1, TPRG1L, TPRKB, TPRN, TPRX1, TPSG1,
TPST1, TPST2, TPT1, TPTE, TPX2, TRA2A, TRA2B, TRABD, TRABD2A, TRABD2B, TRADD, TRAF1, TRAF2, TRAF3, TRAF3IP2, TRAF4, TRAF5, TRAF6, TRAF7, TRAFD1, TRAIP, TRAJ1, TRAJ2, TRAJ35, TRAJ47,
TRAJ50, TRAJ57, TRAJ6, TRAJ7, TRAK1, TRAK2, TRAM1, TRAM2, TRANK1, TRAP1, TRAPPC1, TRAPPC10, TRAPPC11, TRAPPC12, TRAPPC13, TRAPPC14, TRAPPC2, TRAPPC2B, TRAPPC2L, TRAPPC3, TRAPPC4, TRAPPC5, TRAPPC6A, TRAPPC6B, TRAPPC8,
TRAPPC9, TRAV3, TRBJ2-4, TRBJ2-5, TRBJ2-6, TRBJ2-7, TRBV13, TRBV20-1, TRBV5-1, TRBV7-3, TRBV9, TRDJ2, TRDJ4, TRDMT1, TRDV2, TRDV3, TREM1, TREML4, TREX1, TRGV2, TRHDE, TRIAP1, TRIB1, TRIB2, TRIB3,
TRIM10, TRIM11, TRIM13, TRIM14, TRIM16L, TRIM2, TRIM21, TRIM22, TRIM23, TRIM24, TRIM25, TRIM26, TRIM27, TRIM28, TRIM29, TRIM32, TRIM33, TRIM35, TRIM36, TRIM37, TRIM38, TRIM39, TRIM4, TRIM41, TRIM44,
TRIM45, TRIM46, TRIM47, TRIM5, TRIM50, TRIM52, TRIM55, TRIM56, TRIM58, TRIM59, TRIM6, TRIM6-TRIM34, TRIM62, TRIM65, TRIM66, TRIM67, TRIM68, TRIM69, TRIM7, TRIM72, TRIM8, TRIM9, TRIML2, TRIO, TRIOBP,
TRIP10, TRIP11, TRIP12, TRIP13, TRIP4, TRIP6, TRIQK, TRIR, TRIT1, TRMO, TRMT1, TRMT10A, TRMT10B, TRMT10C, TRMT11, TRMT112, TRMT13, TRMT1L, TRMT2A, TRMT2B, TRMT44, TRMT5, TRMT6, TRMT61A, TRMT61B,
TRMT9B, TRMU, TRNAU1AP, TRNP1, TRNT1, TRO, TROAP, TRPC4, TRPC4AP, TRPM1, TRPM2, TRPM4, TRPM7, TRPS1, TRPT1, TRPV2, TRPV3, TRRAP, TRUB1, TRUB2, TSACC, TSC1, TSC2, TSC22D1, TSC22D2,
TSC22D3, TSC22D4, TSEN15, TSEN2, TSEN34, TSEN54, TSFM, TSG101, TSGA10, TSHR, TSHZ1, TSKU, TSLIG1, TSLIG2, TSLIG3A, TSLIG3B, TSLIG3C, TSLP, TSN, TSNARE1, TSNAX, TSNAX-DISC1, TSNAXIP1, TSPAN1, TSPAN10,
TSPAN12, TSPAN14, TSPAN17, TSPAN18, TSPAN19, TSPAN3, TSPAN31, TSPAN32, TSPAN33, TSPAN4, TSPAN5, TSPAN6, TSPAN7, TSPO, TSPO2, TSPOAP1, TSPYL1, TSPYL2, TSPYL4, TSPYL5, TSR1, TSR2, TSR3, TSSC4, TSSK3,
TSSK6, TST, TSTD1, TSTD2, TSTD3P, TTBK1, TTBK2, TTC1, TTC12, TTC13, TTC14, TTC16, TTC17, TTC19, TTC21A, TTC21B, TTC22, TTC23, TTC23L, TTC28, TTC3, TTC31, TTC32, TTC33, TTC34,
TTC38, TTC39A, TTC39B, TTC39C, TTC4, TTC5, TTC7A, TTC7B, TTC9, TTC9B, TTC9C, TTF1, TTI1, TTI2, TTK, TTL, TTLL1, TTLL11, TTLL12, TTLL13, TTLL3, TTLL4, TTLL5, TTLL6, TTLL7,
TTLL9, TTPAL, TTYH1, TTYH2, TTYH3, TUBA1A, TUBA1B, TUBA1C, TUBA3D, TUBA4A, TUBA8, TUBB, TUBB2A, TUBB3, TUBB4A, TUBB4B, TUBB6, TUBD1, TUBE1, TUBG1, TUBG2, TUBGCP2, TUBGCP3, TUBGCP4, TUBGCP5,
TUBGCP6, TUFM, TUFT1, TULP2, TULP3, TULP4, TUSC1, TUSC2, TUT1, TUT4, TUT7, TVP23A, TVP23B, TWF1, TWF2, TWIST1, TWNK, TWSG1, TXLNA, TXLNB, TXLNG, TXN, TXN2, TXNDC11, TXNDC12,
TXNDC15, TXNDC16, TXNDC17, TXNDC5, TXNDC9, TXNIP, TXNL1, TXNL4A, TXNL4B, TXNRD1, TXNRD2, TXNRD3, TYK2, TYMP, TYMS, TYRO3, TYSND1, TYW1, TYW1B, TYW2, TZMP1, U2AF1, U2AF1L4, U2AF2, U2SURP,
UACA, UAP1, UAP1L1, UBA1, UBA2, UBA3, UBA5, UBA52, UBA6, UBA7, UBAC1, UBAC2, UBALD1, UBALD2, UBAP1, UBAP2, UBAP2L, UBASH3A, UBASH3B, UBB, UBC, UBE2A, UBE2B, UBE2C, UBE2D1,
UBE2D2, UBE2D3, UBE2D4, UBE2E1, UBE2E2, UBE2E3, UBE2F, UBE2F-SCLY, UBE2G1, UBE2G2, UBE2H, UBE2I, UBE2J1, UBE2J2, UBE2K, UBE2L3, UBE2L5, UBE2L6, UBE2M, UBE2N, UBE2O, UBE2Q1, UBE2Q2, UBE2R2, UBE2S,
UBE2T, UBE2V1, UBE2V2, UBE2W, UBE2Z, UBE3A, UBE3B, UBE3C, UBE3D, UBE4A, UBE4B, UBFD1, UBIAD1, UBL3, UBL4A, UBL5, UBL7, UBLCP1, UBN1, UBN2, UBOX5, UBP1, UBQLN1, UBQLN2, UBQLN4,
UBR1, UBR2, UBR3, UBR4, UBR5, UBR7, UBTD1, UBTF, UBXN1, UBXN10, UBXN11, UBXN2A, UBXN2B, UBXN4, UBXN6, UBXN7, UBXN8, UCHL3, UCHL5, UCK1, UCK2, UCKL1, UCN2, UCP2, UEVLD,
UFC1, UFD1, UFL1, UFM1, UFSP1, UFSP2, UGCG, UGDH, UGGT1, UGGT2, UGP2, UGT1A1, UGT1A6, UGT3A2, UGT8, UHRF1, UHRF2, UIMC1, ULBP1, ULBP2, ULBP3, ULK1, ULK2, ULK3, ULK4,
UMAD1, UMODL1, UMPS, UNC119, UNC119B, UNC13A, UNC13B, UNC13D, UNC45A, UNC50, UNC5A, UNC5CL, UNC5D, UNC79, UNC93B1, UNG, UNK, UNKL, UPB1, UPF1, UPF2, UPF3A, UPF3B, UPK1B, UPK2,
UPK3A, UPK3BL1, UPP1, UPRT, UQCC1, UQCC2, UQCC3, UQCC4, UQCC5, UQCC6, UQCR10, UQCR11, UQCRB, UQCRC1, UQCRC2, UQCRH, UQCRHL, UQCRQ, URB1, URB2, URGCP, URGCP-MRPS24, URI1, URM1, UROC1,
UROD, UROS, USB1, USE1, USF1, USF2, USF3, USH1G, USHBP1, USO1, USP1, USP10, USP11, USP12, USP13, USP14, USP15, USP16, USP19, USP2, USP20, USP21, USP22, USP24, USP25,
USP27X, USP28, USP3, USP30, USP31, USP32, USP33, USP34, USP35, USP36, USP37, USP38, USP39, USP4, USP40, USP41P, USP42, USP43, USP44, USP45, USP46, USP47, USP48, USP49, USP5,
USP51, USP53, USP54, USP6NL, USP7, USP8, USP9X, USPL1, UST, UTP11, UTP14A, UTP15, UTP18, UTP20, UTP23, UTP25, UTP3, UTP4, UTP6, UTRN, UTS2B, UTS2R, UTY, UVRAG, UVSSA,
UXS1, UXT, VAC14, VAMP1, VAMP2, VAMP3, VAMP4, VAMP5, VAMP7, VAMP8, VANGL1, VANGL2, VAPA, VAPB, VARS1, VARS2, VASH1, VASH2, VASN, VASP, VAT1, VAV1, VAV2, VAV3, VBP1,
VCF1, VCF2, VCL, VCP, VCPIP1, VCPKMT, VDAC2, VDAC3, VDR, VEGFA, VEGFB, VEPH1, VEZF1, VEZT, VGF, VGLL3, VGLL4, VHL, VIL1, VILL, VIM, VIPAS39, VIPR1, VIRMA, VKORC1,
VKORC1L1, VLDLR, VMA12, VMA21, VMA22, VMAC, VMP1, VOPP1, VPS11, VPS13A, VPS13B, VPS13C, VPS13D, VPS16, VPS18, VPS25, VPS26A, VPS26B, VPS26C, VPS28, VPS29, VPS33A, VPS33B, VPS35, VPS35L,
VPS36, VPS37A, VPS37B, VPS37C, VPS37D, VPS39, VPS41, VPS45, VPS4A, VPS4B, VPS50, VPS51, VPS52, VPS53, VPS54, VPS72, VPS8, VPS9D1, VRK1, VRK2, VRK3, VRTN, VSIG10, VSIG10L, VSIG2,
VSIG8, VSIR, VSTM2A, VTA1, VTI1A, VTI1B, VTN, VWA1, VWA2, VWA5A, VWA5B2, VWA7, VWA8, VXN, WAC, WAPL, WARS1, WARS2, WAS, WASF1, WASF2, WASF3, WASHC2A, WASHC2C, WASHC3,
WASHC4, WASHC5, WASL, WBP1, WBP11, WBP1L, WBP2, WBP2NL, WBP4, WDCP, WDFY1, WDFY2, WDFY3, WDHD1, WDPCP, WDR1, WDR11, WDR12, WDR13, WDR17, WDR18, WDR19, WDR24, WDR25, WDR26,
WDR27, WDR3, WDR31, WDR33, WDR35, WDR36, WDR37, WDR38, WDR4, WDR41, WDR43, WDR44, WDR45, WDR45B, WDR46, WDR47, WDR48, WDR5, WDR53, WDR54, WDR55, WDR59, WDR5B, WDR6, WDR62,
WDR7, WDR70, WDR72, WDR73, WDR74, WDR75, WDR76, WDR77, WDR81, WDR82, WDR83, WDR83OS, WDR87, WDR89, WDR90, WDR91, WDR93, WDR97, WDSUB1, WDTC1, WEE1, WFDC1, WFDC10A, WFDC12, WFDC3,
WFIKKN1, WFS1, WHAMM, WHR1, WHRN, WIPF1, WIPF2, WIPF3, WIPI1, WIPI2, WIZ, WLS, WNK1, WNK3, WNK4, WNT1, WNT10A, WNT10B, WNT11, WNT2B, WNT3, WNT3A, WNT5A, WNT5B, WNT7A,
WNT7B, WRAP53, WRAP73, WRN, WRNIP1, WSB1, WSB2, WSCD1, WSCD2, WT1, WTAP, WWC2, WWC3, WWOX, WWP1, WWP2, XAB2, XBP1, XIAP, XK, XKR6, XKR8, XKR9, XPA, XPC,
XPNPEP1, XPNPEP3, XPO1, XPO4, XPO5, XPO6, XPO7, XPOT, XPR1, XRCC1, XRCC2, XRCC3, XRCC4, XRCC5, XRCC6, XRN1, XRN2, XRRA1, XTBD1, XXYLT1, XYLB, XYLT1, XYLT2, YAE1, YAF2,
YAP1, YARS1, YARS2, YBEY, YBX1, YBX2, YBX3, YDJC, YEATS4, YES1, YIF1A, YIF1B, YIPF1, YIPF2, YIPF3, YIPF4, YIPF5, YIPF6, YIPF7, YJU2, YJU2B, YKT6, YLPM1, YME1L1, YOD1,
YPEL1, YPEL2, YPEL3, YPEL4, YPEL5, YRDC, YTHDC1, YTHDC2, YTHDF1, YTHDF2, YTHDF3, YWHAB, YWHAE, YWHAG, YWHAH, YWHAQ, YWHAZ, YY1, YY1AP1, ZACN, ZAN, ZAP70, ZAR1, ZAR1L, ZBBX,
ZBED1, ZBED11, ZBED3, ZBED4, ZBED5, ZBED6, ZBED8, ZBED8L, ZBP1, ZBTB1, ZBTB10, ZBTB11, ZBTB14, ZBTB16, ZBTB17, ZBTB18, ZBTB2, ZBTB20, ZBTB21, ZBTB22, ZBTB24, ZBTB25, ZBTB26, ZBTB3, ZBTB32,
ZBTB33, ZBTB34, ZBTB35, ZBTB37, ZBTB38, ZBTB39, ZBTB4, ZBTB40, ZBTB41, ZBTB42, ZBTB43, ZBTB44, ZBTB45, ZBTB48, ZBTB49, ZBTB5, ZBTB6, ZBTB7A, ZBTB7B, ZBTB7C, ZBTB8A, ZBTB8B, ZBTB9, ZC2HC1C, ZC3H10,
ZC3H11A, ZC3H11D, ZC3H12A, ZC3H12C, ZC3H12D, ZC3H13, ZC3H14, ZC3H15, ZC3H18, ZC3H3, ZC3H4, ZC3H6, ZC3H7A, ZC3H7B, ZC3H8, ZC3HAV1, ZC3HAV1L, ZC3HC1, ZC4H2, ZCCHC10, ZCCHC12, ZCCHC14, ZCCHC17, ZCCHC18, ZCCHC2,
ZCCHC24, ZCCHC4, ZCCHC7, ZCCHC8, ZCCHC9, ZCRB1, ZCWPW1, ZCWPW2, ZDHHC1, ZDHHC12, ZDHHC13, ZDHHC14, ZDHHC16, ZDHHC17, ZDHHC18, ZDHHC19, ZDHHC2, ZDHHC20, ZDHHC21, ZDHHC22, ZDHHC23, ZDHHC24, ZDHHC3, ZDHHC4, ZDHHC5,
ZDHHC6, ZDHHC7, ZDHHC8, ZDHHC9, ZEB1, ZEB2, ZER1, ZFAND1, ZFAND2A, ZFAND2B, ZFAND3, ZFAND4, ZFAND5, ZFAND6, ZFAT, ZFC3H1, ZFHX2, ZFP1, ZFP14, ZFP28, ZFP3, ZFP30, ZFP36, ZFP36L1, ZFP36L2,
ZFP37, ZFP41, ZFP42, ZFP62, ZFP64, ZFP69, ZFP69B, ZFP82, ZFP90, ZFP91, ZFP91-CNTF, ZFP92, ZFPL1, ZFPM1, ZFPM2, ZFR, ZFTA, ZFTRAF1, ZFX, ZFYVE1, ZFYVE16, ZFYVE19, ZFYVE21, ZFYVE26, ZFYVE27,
ZFYVE28, ZFYVE9, ZGPAT, ZGRF1, ZHX1, ZHX1-C8orf76, ZHX2, ZHX3, ZIC1, ZIC3, ZIK1, ZIM2, ZKSCAN1, ZKSCAN2, ZKSCAN3, ZKSCAN4, ZKSCAN5, ZKSCAN7, ZKSCAN8, ZMAT1, ZMAT2, ZMAT3, ZMAT5, ZMIZ1, ZMIZ2,
ZMPSTE24, ZMYM1, ZMYM2, ZMYM3, ZMYM4, ZMYM5, ZMYM6, ZMYND10, ZMYND11, ZMYND12, ZMYND15, ZMYND19, ZMYND8, ZNF10, ZNF101, ZNF106, ZNF107, ZNF112, ZNF114, ZNF117, ZNF12, ZNF121, ZNF132, ZNF133, ZNF134,
ZNF136, ZNF138, ZNF14, ZNF140, ZNF141, ZNF142, ZNF143, ZNF146, ZNF148, ZNF155, ZNF16, ZNF160, ZNF165, ZNF169, ZNF17, ZNF174, ZNF175, ZNF177, ZNF18, ZNF180, ZNF181, ZNF182, ZNF184, ZNF185, ZNF189,
ZNF19, ZNF195, ZNF2, ZNF20, ZNF200, ZNF202, ZNF205, ZNF207, ZNF211, ZNF212, ZNF213, ZNF215, ZNF217, ZNF219, ZNF22, ZNF221, ZNF222, ZNF223, ZNF224, ZNF225, ZNF226, ZNF227, ZNF229, ZNF23, ZNF230,
ZNF232, ZNF233, ZNF234, ZNF235, ZNF236, ZNF239, ZNF24, ZNF248, ZNF25, ZNF250, ZNF251, ZNF253, ZNF254, ZNF256, ZNF26, ZNF260, ZNF263, ZNF264, ZNF266, ZNF267, ZNF268, ZNF273, ZNF274, ZNF275, ZNF276,
ZNF277, ZNF28, ZNF280A, ZNF280B, ZNF280C, ZNF280D, ZNF281, ZNF282, ZNF283, ZNF284, ZNF286A, ZNF287, ZNF292, ZNF296, ZNF3, ZNF30, ZNF300, ZNF302, ZNF304, ZNF311, ZNF316, ZNF317, ZNF318, ZNF319, ZNF32,
ZNF320, ZNF321P, ZNF322, ZNF324, ZNF324B, ZNF326, ZNF329, ZNF331, ZNF333, ZNF335, ZNF337, ZNF33A, ZNF33B, ZNF34, ZNF343, ZNF345, ZNF346, ZNF35, ZNF350, ZNF354A, ZNF354B, ZNF354C, ZNF358, ZNF362, ZNF365,
ZNF367, ZNF37A, ZNF382, ZNF383, ZNF384, ZNF385A, ZNF385C, ZNF391, ZNF394, ZNF395, ZNF396, ZNF397, ZNF398, ZNF404, ZNF407, ZNF408, ZNF41, ZNF410, ZNF414, ZNF416, ZNF417, ZNF418, ZNF419, ZNF420, ZNF425,
ZNF426, ZNF428, ZNF429, ZNF43, ZNF430, ZNF431, ZNF432, ZNF433, ZNF436, ZNF438, ZNF439, ZNF44, ZNF440, ZNF441, ZNF442, ZNF443, ZNF444, ZNF445, ZNF446, ZNF449, ZNF45, ZNF451, ZNF460, ZNF461, ZNF462,
ZNF467, ZNF468, ZNF470, ZNF471, ZNF473, ZNF48, ZNF480, ZNF484, ZNF485, ZNF487, ZNF490, ZNF491, ZNF493, ZNF496, ZNF497, ZNF500, ZNF501, ZNF503, ZNF506, ZNF507, ZNF510, ZNF511, ZNF511-PRAP1, ZNF512, ZNF513,
ZNF514, ZNF516, ZNF517, ZNF518A, ZNF519, ZNF521, ZNF524, ZNF525, ZNF526, ZNF527, ZNF528, ZNF529, ZNF530, ZNF532, ZNF540, ZNF543, ZNF544, ZNF546, ZNF547, ZNF548, ZNF549, ZNF550, ZNF551, ZNF552, ZNF554,
ZNF555, ZNF557, ZNF558, ZNF559, ZNF561, ZNF562, ZNF563, ZNF564, ZNF565, ZNF566, ZNF567, ZNF568, ZNF569, ZNF57, ZNF570, ZNF571, ZNF572, ZNF573, ZNF574, ZNF575, ZNF576, ZNF577, ZNF578, ZNF579, ZNF580,
ZNF581, ZNF582, ZNF583, ZNF584, ZNF585A, ZNF585B, ZNF586, ZNF587, ZNF587B, ZNF589, ZNF592, ZNF593, ZNF594, ZNF596, ZNF597, ZNF598, ZNF599, ZNF600, ZNF605, ZNF606, ZNF607, ZNF608, ZNF609, ZNF610, ZNF611,
ZNF613, ZNF614, ZNF615, ZNF616, ZNF618, ZNF619, ZNF620, ZNF621, ZNF622, ZNF623, ZNF624, ZNF627, ZNF628, ZNF630, ZNF638, ZNF639, ZNF641, ZNF644, ZNF646, ZNF649, ZNF652, ZNF653, ZNF654, ZNF655, ZNF66,
ZNF662, ZNF664, ZNF665, ZNF667, ZNF668, ZNF669, ZNF670, ZNF670-ZNF695, ZNF671, ZNF672, ZNF674, ZNF675, ZNF677, ZNF678, ZNF680, ZNF682, ZNF684, ZNF687, ZNF688, ZNF689, ZNF69, ZNF691, ZNF692, ZNF695, ZNF696,
ZNF697, ZNF699, ZNF7, ZNF70, ZNF700, ZNF701, ZNF703, ZNF704, ZNF706, ZNF707, ZNF708, ZNF709, ZNF71, ZNF710, ZNF713, ZNF714, ZNF717, ZNF718, ZNF721, ZNF724, ZNF730, ZNF736, ZNF737, ZNF738, ZNF74,
ZNF740, ZNF746, ZNF747, ZNF749, ZNF75A, ZNF75D, ZNF76, ZNF761, ZNF763, ZNF764, ZNF765, ZNF766, ZNF768, ZNF77, ZNF770, ZNF771, ZNF772, ZNF773, ZNF774, ZNF775, ZNF777, ZNF778, ZNF780A, ZNF780B, ZNF781,
ZNF782, ZNF783, ZNF784, ZNF785, ZNF786, ZNF787, ZNF788P, ZNF789, ZNF79, ZNF790, ZNF791, ZNF792, ZNF799, ZNF8, ZNF800, ZNF804B, ZNF805, ZNF808, ZNF81, ZNF813, ZNF814, ZNF816, ZNF821, ZNF823, ZNF827,
ZNF829, ZNF83, ZNF830, ZNF836, ZNF837, ZNF839, ZNF84, ZNF841, ZNF843, ZNF844, ZNF845, ZNF846, ZNF850, ZNF852, ZNF860, ZNF862, ZNF865, ZNF875, ZNF878, ZNF879, ZNF888, ZNF891, ZNF90, ZNF91, ZNF92,
ZNF93, ZNFX1, ZNHIT1, ZNHIT2, ZNHIT3, ZNHIT6, ZNRD2, ZNRF1, ZNRF2, ZNRF3, ZP1, ZP3, ZPBP2, ZPR1, ZRANB2, ZRANB3, ZRSR2, ZSCAN1, ZSCAN10, ZSCAN12, ZSCAN16, ZSCAN18, ZSCAN2, ZSCAN20, ZSCAN21,
ZSCAN22, ZSCAN23, ZSCAN25, ZSCAN26, ZSCAN29, ZSCAN30, ZSCAN31, ZSCAN32, ZSCAN5A, ZSCAN9, ZSWIM1, ZSWIM3, ZSWIM4, ZSWIM6, ZSWIM7, ZSWIM8, ZSWIM9, ZW10, ZWILCH, ZWINT, ZXDC, ZYG11A, ZYG11B, ZYX, ZZEF1,
ZZZ3
